# short-chain fatty acid biosynthetic process

Organism: Rattus norvegicus
Source: Gene Ontology annotations
Aspect: biological process
Evidence codes: IEA electronic annotation; ISO sequence orthology

The chemical reactions and pathways resulting in the formation of a short-chain fatty acid. A short-chain fatty acid has an aliphatic tail containing fewer than 6 carbons.

Genes annotated directly (1):
- Oxsm (3-oxoacyl-ACP synthase, mitochondrial): involved in, IEA; ISO

Further genes annotated to more specific terms (2):
Acss2 Acss1

Identifier: GO:0051790
Synonyms: short chain fatty acid biosynthesis; short chain fatty acid biosynthetic process; short-chain fatty acid anabolism; short-chain fatty acid biosynthesis; short-chain fatty acid formation; short-chain fatty acid synthesis
Parent terms: is a fatty acid biosynthetic process; is a short-chain fatty acid metabolic process
Child terms with annotated genes: propionate biosynthetic process (2)
